Organism: Homo sapiens
Source: Gene Ontology annotations
Aspect: molecular function
Evidence codes: IDA direct assay

Genes annotated directly (1):
- ALDH3A2 (aldehyde dehydrogenase 3 family member A2): enables, IDA PMID:18035827

GO term: long-chain-alcohol oxidase activity
Catalysis of the reaction: 2 long-chain alcohol + O2 = 2 long-chain aldehyde + 2 H2O.
Identifier: GO:0046577
Synonyms: fatty alcohol oxidase activity; long-chain fatty alcohol oxidase activity
Parent terms: is a oxidoreductase activity, acting on the CH-OH group of donors, oxygen as acceptor
